Chronic otitis media
Homo sapiens, DisGeNET, all sources

UMLS: C0271441
Class: Disease or Syndrome

Score 0.1 to 0.3 (130):
- AGA (aspartylglucosaminidase)
- AK2 (adenylate kinase 2)
- ALOX12B (arachidonate 12-lipoxygenase, 12R type)
- ARVCF (ARVCF delta catenin family member)
- BTK (Bruton tyrosine kinase)
- RUNX2 (RUNX family transcription factor 2)
- CD19 (CD19 molecule)
- MS4A1 (membrane spanning 4-domains A1)
- CD79A (CD79a molecule)
- CD79B (CD79b molecule)
- CD81 (CD81 molecule)
- COMT (catechol-O-methyltransferase)
- CR2 (complement C3d receptor 2)
- CTLA4 (cytotoxic T-lymphocyte associated protein 4)
- DNAH5 (dynein axonemal heavy chain 5)
- ELN (elastin)
- FGFR3 (fibroblast growth factor receptor 3)
- FGFR2 (fibroblast growth factor receptor 2)
- FLII (FLII actin remodeling protein)
- FMR1 (fragile X messenger ribonucleoprotein 1)
- DRC4 (dynein regulatory complex subunit 4)
- GATA2 (GATA binding protein 2)
- GP1BB (glycoprotein Ib platelet subunit beta)
- GTF2I (general transcription factor IIi)
- HLA-DPA1 (major histocompatibility complex, class II, DP alpha 1)
- HLA-DPB1 (major histocompatibility complex, class II, DP beta 1)
- IGHM (immunoglobulin heavy constant mu)
- IGLL1 (immunoglobulin lambda like polypeptide 1)
- IRF6 (interferon regulatory factor 6)
- LETM1 (leucine zipper and EF-hand containing transmembrane protein 1)
- LIMK1 (LIM domain kinase 1)
- MSX1 (msh homeobox 1)
- NFKB1 (nuclear factor kappa B subunit 1)
- NFKB2 (nuclear factor kappa B subunit 2)
- ROR2 (ROR family WNT receptor 2)
- OCRL (OCRL inositol polyphosphate-5-phosphatase)
- PGM3 (phosphoglucomutase 3)
- PIK3R1 (phosphoinositide-3-kinase regulatory subunit 1)
- PRKCD (protein kinase C delta)
- PRTN3 (proteinase 3)
- NECTIN1 (nectin cell adhesion molecule 1)
- RFC2 (replication factor C subunit 2)
- RPGR (retinitis pigmentosa GTPase regulator)
- RREB1 (ras responsive element binding protein 1)
- SPAG1 (sperm associated antigen 1)
- STAT3 (signal transducer and activator of transcription 3)
- SULT2B1 (sulfotransferase family 2B member 1)
- TAF1 (TATA-box binding protein associated factor 1)
- TAP1 (transporter 1, ATP binding cassette subfamily B member)
- TAP2 (transporter 2, ATP binding cassette subfamily B member)
- TAPBP (TAP binding protein)
- TBX1 (T-box transcription factor 1)
- TCF3 (transcription factor 3)
- TGM1 (transglutaminase 1)
- HIRA (histone cell cycle regulator)
- UFD1 (ubiquitin recognition factor in ER associated degradation 1)
- WAS (WASP actin nucleation promoting factor)
- WIPF1 (WAS/WASL interacting protein family member 1)
- CLIP2 (CAP-Gly domain containing linker protein 2)
- NSD2 (nuclear receptor binding SET domain protein 2)
- NELFA (negative elongation factor complex member A)
- ALMS1 (ALMS1 centrosome and basal body associated protein)
- OFD1 (OFD1 centriole and centriolar satellite protein)
- TP63 (tumor protein p63)
- DNAH11 (dynein axonemal heavy chain 11)
- TNFSF12 (TNF superfamily member 12)
- BAZ1B (bromodomain adjacent to zinc finger domain 1B)
- TBX4 (T-box transcription factor 4)
- GTF2IRD1 (GTF2I repeat domain containing 1)
- SEC24C (SEC24 homolog C, COPII component)
- CCNO (cyclin O)
- DEAF1 (DEAF1 transcription factor)
- RAI1 (retinoic acid induced 1)
- SRCAP (Snf2 related CREBBP activator protein)
- IQSEC2 (IQ motif and Sec7 domain ArfGEF 2)
- TGDS (TDP-glucose 4,6-dehydratase)
- TNFRSF13B (TNF receptor superfamily member 13B)
- DNAAF11 (dynein axonemal assembly factor 11)
- DNAH1 (dynein axonemal heavy chain 1)
- ABCA12 (ATP binding cassette subfamily A member 12)
- PTPN22 (protein tyrosine phosphatase non-receptor type 22)
- TBL2 (transducin beta like 2)
- CYFIP2 (cytoplasmic FMR1 interacting protein 2)
- DNAI1 (dynein axonemal intermediate chain 1)
- STK36 (serine/threonine kinase 36)
- ANKRD11 (ankyrin repeat domain 11)
- BLNK (B cell linker)
- ICOS (inducible T cell costimulator)
- NME8 (NME/NM23 family member 8)
- ZMYND10 (zinc finger MYND-type containing 10)
- HYDIN (HYDIN axonemal central pair apparatus protein)
- DNAAF5 (dynein axonemal assembly factor 5)
- CCDC40 (coiled-coil domain 40 molecular ruler complex subunit)
- ODAD2 (outer dynein arm docking complex subunit 2)
- DNAAF2 (dynein axonemal assembly factor 2)
- DNAH7 (dynein axonemal heavy chain 7)
- LRRC8A (leucine rich repeat containing 8 VRAC subunit A)
- CFAP298 (cilia and flagella associated protein 298)
- ALOXE3 (arachidonate epidermal lipoxygenase 3)
- NXN (nucleoredoxin)
- DNAI2 (dynein axonemal intermediate chain 2)
- DOCK8 (dedicator of cytokinesis 8)
- ODAD4 (outer dynein arm docking complex subunit 4)
- DNAL1 (dynein axonemal light chain 1)
- RSPH3 (radial spoke head 3)
- CFAP300 (cilia and flagella associated protein 300)
- DRC2 (dynein regulatory complex subunit 2)
- RSPH1 (radial spoke head component 1)
- DRC1 (dynein regulatory complex subunit 1)
- ODAD1 (outer dynein arm docking complex subunit 1)
- LRRC56 (leucine rich repeat containing 56)
- TNFRSF13C (TNF receptor superfamily member 13C)
- ODAD3 (outer dynein arm docking complex subunit 3)
- SDR9C7 (short chain dehydrogenase/reductase family 9C member 7)
- DNAAF1 (dynein axonemal assembly factor 1)
- CYP4F22 (cytochrome P450 family 4 subfamily F member 22)
- DNAAF6 (dynein axonemal assembly factor 6)
- CARMIL2 (capping protein regulator and myosin 1 linker 2)
- DNAAF4 (dynein axonemal assembly factor 4)
- JMJD1C (jumonji domain containing 1C)
- RSPH9 (radial spoke head component 9)
- GAS2L2 (growth arrest specific 2 like 2)
- CCDC39 (coiled-coil domain 39 molecular ruler complex subunit)
- MCIDAS (multiciliate differentiation and DNA synthesis associated cell cycle protein)
- RSPH4A (radial spoke head component 4A)
- NIPAL4 (NIPA like domain containing 4)
- DNAAF3 (dynein axonemal assembly factor 3)
- DNAJB13 (DnaJ heat shock protein family (Hsp40) member B13)
- DNAAF19 (dynein axonemal assembly factor 19)
- LIPN (lipase family member N)

Score below 0.1, mostly text-mined (33):
MUC5B, AKT1, AQP1, AQP2, AQP5, STS, CASP1, DEFB1, DEFB4A, FGF7, LCN2, LGALS1, MMP9, MUC4, MYH9, TNFRSF11B, CCL2, SPP1, SPRR2A, TGIF1, TLR2, TLR4, TLR5, KDM6A, VEGFA,
BECN1, NR1D1, PYCARD, CHD7, FBXO11, AQP10, CLEC4D, DEFB4B
